Organism: Caenorhabditis elegans
Source: Gene Ontology annotations
Aspect: molecular function
Evidence codes: IBA biological aspect of ancestor; IDA direct assay; IEA electronic annotation

Genes annotated directly (5):
- B0285.6 (putative transporter B0285.6): enables, IBA
- nac-1 (Sodium-dependent low-affinity dicarboxylate transporter 1): enables, IDA PMID:12480943; IDA PMID:14678010; IBA; IEA
- nac-2 (Sodium-dependent high-affinity dicarboxylate transporter 2): enables, IDA PMID:14678010; IBA
- nac-3 (Sodium-dependent high-affinity dicarboxylate transporter 3): enables, IDA PMID:12480943; IDA PMID:14678010; IBA
- slc-25A10 (Mitochondrial dicarboxylate carrier): enables, IBA

GO term: succinate transmembrane transporter activity
Enables the transfer of succinate, the dianion of ethane dicarboxylic acid, from one side of a membrane to the other.
Identifier: GO:0015141
Parent terms: is a C4-dicarboxylate transmembrane transporter activity
